Organism: Mus musculus
Source: miEAA, miRTarBase mature

microRNAs (2):
mmu-miR-340-5p, mmu-miR-345-3p

microRNA set: Tbl2
